# mmu-miR-448

Organism: Mus musculus
Source: miRecords validated targets

Validated targets (1):
- Klf5 (Kruppel-like transcription factor 5): PMID 20719859
